Organism: Mus musculus
Source: Gene Ontology annotations
Aspect: cellular component
Evidence codes: IBA biological aspect of ancestor; IDA direct assay; IEA electronic annotation; ISO sequence orthology; ISS sequence or structural similarity

Genes annotated directly (6):
- Mtor (mechanistic target of rapamycin kinase): part of, IDA PMID:12718876; IBA; ISO; IEA; 1 more
- Mlst8 (MTOR associated protein, LST8 homolog (S. cerevisiae)): part of, IDA PMID:12718876; IEA; IBA; ISO; 1 more
- Tti1 (TELO2 interacting protein 1): part of, ISS; IEA; ISO
- Rptor (regulatory associated protein of MTOR, complex 1): part of, IEA; ISS; IBA; ISO; 1 more
- Larp1 (La ribonucleoprotein 1, translational regulator): colocalizes with, ISS; IEA; ISO
- Akt1s1 (AKT1 substrate 1): part of, IEA; ISO

GO term: TORC1 complex
A protein complex that contains at least TOR (target of rapamycin) and Raptor (regulatory-associated protein of TOR), or orthologs of, in complex with other signaling components. Mediates the phosphorylation and activation of S6K. In Saccharomyces, the complex contains Kog1p, Lst8p, Tco89p, and either Tor1p or Tor2p.
Identifier: GO:0031931
Synonyms: nutrient sensitive complex; rapamycin and nutrient-sensitive TOR complex; TOR complex 1; TORC 1 complex; TORC1
Parent terms: is a TOR complex
